Leukocyte, Lung, Non-small Cell Lung Cancer
Homo sapiens, CellMarker 2.0

Cell Ontology: CL:0000738
Papers: Spatial Density and Distribution of Tumor-Associated Macrophages Predict Survival in Non-Small Cell Lung Carcinoma. Cancer research 2020 (PMID 32699134)
Tissue: Lung
Condition: Non-small Cell Lung Cancer

Marker genes (1):
- PTPRC (protein tyrosine phosphatase receptor type C): reported as CD45; experiment (PMID 32699134)
